Organism: Homo sapiens
Source: Probes & Drugs

Targets (19):
- TUBB (tubulin beta class I): inhibitor
- TUBB1 (tubulin beta 1 class VI): biochemical pActivity 5.96
- TUBB3 (tubulin beta 3 class III): biochemical pActivity 5.96
- TUBA3C (tubulin alpha 3c): biochemical pActivity 5.96
- TUBA3E (tubulin alpha 3e): biochemical pActivity 5.96
- TUBA4A (tubulin alpha 4a): biochemical pActivity 5.96
- TUBB2B (tubulin beta 2B class IIb): biochemical pActivity 5.96
- TUBA1B (tubulin alpha 1b): biochemical pActivity 5.96
- TUBB4B (tubulin beta 4B class IVb): biochemical pActivity 5.96
- LYN (LYN proto-oncogene, Src family tyrosine kinase): biochemical pActivity 7.0
- TUBB4A (tubulin beta 4A class IVa): biochemical pActivity 5.96
- TUBA1C (tubulin alpha 1c): biochemical pActivity 5.96
- TUBB8 (tubulin beta 8 class VIII): biochemical pActivity 5.96
- TUBB2A (tubulin beta 2A class IIa): biochemical pActivity 5.96
- ABL1 (ABL proto-oncogene 1, non-receptor tyrosine kinase): biochemical pActivity 7.0; cellular pActivity 7.28
- SRC (SRC proto-oncogene, non-receptor tyrosine kinase): inhibitor; biochemical pActivity 4.34; cellular pActivity 7.8; drug target
- BCR (BCR activator of RhoGEF and GTPase): biochemical pActivity 7.0; cellular pActivity 7.28
- TUBA1A (tubulin alpha 1a): biochemical pActivity 5.96
- TUBB6 (tubulin beta 6 class V): biochemical pActivity 5.96

Compound: Tirbanibulin
